Gene set: Common Cold
Species: Homo sapiens
Database: Enrichr library DisGeNET
Set type: genes associated with a disease
Resource: https://www.disgenet.org

Genes (15):
- CD28 (CD28 molecule)
- COPD (Pulmonary disease, chronic obstructive, severe early-onset)
- CXCL10 (C-X-C motif chemokine ligand 10)
- HMOX1 (heme oxygenase 1)
- ICAM1 (intercellular adhesion molecule 1)
- IFIH1 (interferon induced with helicase C domain 1)
- IL13 (interleukin 13)
- IL6 (interleukin 6)
- LDLR (low density lipoprotein receptor)
- NANOS2 (nanos C2HC-type zinc finger 2)
- NOS2 (nitric oxide synthase 2)
- SARS1 (seryl-tRNA synthetase 1)
- SELP (selectin P)
- SLC26A4 (solute carrier family 26 member 4)
- TRPA1 (transient receptor potential cation channel subfamily A member 1)
